# CARNMT1

Organism: Homo sapiens
Source: miEAA, miRTarBase mature

microRNAs (33):
- hsa-let-7d-5p
- hsa-miR-101-3p
- hsa-miR-124-3p
- hsa-miR-127-5p
- hsa-miR-1304-5p
- hsa-miR-149-5p
- hsa-miR-196a-5p
- hsa-miR-208a-5p
- hsa-miR-208b-5p
- hsa-miR-2113
- hsa-miR-2115-5p
- hsa-miR-3140-3p
- hsa-miR-3714
- hsa-miR-377-5p
- hsa-miR-3910
- hsa-miR-3928-5p
- hsa-miR-4433a-3p
- hsa-miR-5010-3p
- hsa-miR-506-3p
- hsa-miR-582-5p
- hsa-miR-6086
- hsa-miR-610
- hsa-miR-627-5p
- hsa-miR-655-5p
- hsa-miR-665
- hsa-miR-6806-3p
- hsa-miR-6808-5p
- hsa-miR-6893-5p
- hsa-miR-8060
- hsa-miR-8081
- hsa-miR-873-5p
- hsa-miR-937-5p
- hsa-miR-940
